Set: formal
Species: Homo sapiens
Database: Harmonizome dataset GeneRIF Biological Term Annotations
Set type: biological term
Association: gene-biological term associations from literature-supported statements describing functions of genes
Measurement: association by literature curation

Genes (9):
PRNP CACNA1C KLK3 RHD PON1 VEGFA PKNOX2 BRAF IRF5
